h12
Homo sapiens, Harmonizome dataset GeneRIF Biological Term Annotations

Set type: biological term
Association: gene-biological term associations from literature-supported statements describing functions of genes
Measurement: association by literature curation

Genes (8):
BAK1 ESR1 BAX ZNF350 YBX1 H1-2 PURA TP53
